rRNA transcription
Homo sapiens, Harmonizome dataset GO Biological Process Annotations 2025

The synthesis of ribosomal RNA (rRNA), any RNA that forms part of the ribosomal structure, from a DNA template. (Gene Ontology, GO_0009303)

Link: http://amigo.geneontology.org/amigo/term/GO:0009303
Set type: biological process
Association: gene-biological process associations from curated gene annotations
Measurement: association by literature curation

Genes (18):
- GTF3C4 (general transcription factor IIIC subunit 4)
- GTF3C2 (general transcription factor IIIC subunit 2)
- BRF1 (BRF1 general transcription factor IIIB subunit)
- GTF3C6 (general transcription factor IIIC subunit 6)
- GTF3C1 (general transcription factor IIIC subunit 1)
- GTF3C3 (general transcription factor IIIC subunit 3)
- SPNS1 (SPNS lysolipid transporter 1, lysophospholipid)
- NIFK (nucleolar protein interacting with the FHA domain of MKI67)
- MARS1 (methionyl-tRNA synthetase 1)
- ANG (angiogenin)
- POLR1G (RNA polymerase I subunit G)
- TAF1B (TATA-box binding protein associated factor, RNA polymerase I subunit B)
- POLR1E (RNA polymerase I subunit E)
- TCOF1 (treacle ribosome biogenesis factor 1)
- GTF3C5 (general transcription factor IIIC subunit 5)
- CAVIN1 (caveolae associated protein 1)
- SIRT7 (sirtuin 7)
- GTF3A (general transcription factor IIIA)
